Set: CCDC148-AS1
Species: Homo sapiens
Database: Enrichr library lncHUB lncRNA Co-Expression
Set type: genes whose expression correlates most with the named gene across public RNA-seq samples
Resource: https://amp.pharm.mssm.edu/lnchub/

Genes (100):
TNFRSF10C, RBKS, CFAP91, CYB5D1, PAPLN, MGAT4C, LIAT1, SIAE, PKP4, SLCO4C1, DNAAF4, GGT2P, CRYGN, TNFSF13, LEPROT, TCTN3, IFT88, DYNC2LI1, WWC1, CATIP, CFAP36, BMAL1, EFCAB6, DAPK2, PREPL,
CLTRN, TNFRSF12A, DRC11, ZNF19, LYRM9, SLC16A12, NME5, SLC17A5, BICC1, PIH1D2, TEX9, ITM2B, FAM47E, BBS12, TCTN2, MIEF2, KCNJ15, NPHP1, GINM1, PTCHD4, OSCP1, DRC4, BBS1, IQUB, TRABD2B,
CCDC148, ISCU, EPB41L4A, APLP2, IFT22, PDZK1, KCNJ16, RSPH14, PAX8, SLC3A1, CCDC30, GALNT11, LMBRD1, FBXL2, GPRC5C, LRRK2, TNFSF12-TNFSF13, HNF1B, HOGA1, GALNT14, DNAJC28, XPC, SLC16A4, B9D1, IFT38,
KANSL1L, WDR19, BDH2, CNDP2, SALL1, RBM43, ANKRD42, LCA5, PKHD1, SPTLC3, FANK1, TCTN1, REEP5, RAB36, CRYZ, BEND7, PTPRM, CYS1, SIRT3, CCDC28A, SLC2A11, SHMT1, FZD1, MAPKAPK3, CCDC198
